Gene set: Brain tumor adult
Species: Homo sapiens
Database: Enrichr library Rare Diseases GeneRIF Gene Lists
Set type: genes associated with a disease
Resource: https://www.ncbi.nlm.nih.gov/gene/about-generif

Genes (215):
SLC6A4 EZH2 NDRG2 SNCA VHL MIR155 IDH2 OLIG2 MDM2 TIMP1 IDH1 NF1 ROR2 CCL2 PDCD4 MYD88 MIR146A AIP EFEMP1 PPARA ADAM9 DLG3 IL13 PTPRC CHI3L1
ATM TGFBR2 GPR101 MIR338 MSH6 NES FGFR1 PDGFRB SALL4 KMT2D MIR196A2 HSPB1 STAT6 MLH3 PLK1 TNF MIR610 IDO1 CAP1 ENO2 H3C1 ANXA2 SMARCA4 PMS2 HOTAIR
MIR200B DLL4 NAB2 MIR182 CDH1 MIR126 IL10 CD44 SDHD SIRT3 CXCL8 TLR3 ROBO1 STAT3 MIR130B MIR663A SOX2 RPS6KB1 CTNNB1 CXCR4 KDR PRKCA TNFAIP3 MIR218-1 MIRLET7A1
CSPG4 NFE2L2 MMP9 MIR203A SLC7A5 MIR429 IL6 VEGFC SOX10 AXL TSC1 ARHGDIA MYCN ZEB1 FLT1 BMI1 TP53 MFSD2A CREBBP MIR98 YBX1 MIR183 PGF CCND2 YAP1
UCA1 H19 KLF4 NUCLEOLIN PDCD1 FOXP1 MIR124-1 PPP1R13L RECK ADAM12 ANGPT2 PCBP2 CASP9 VEGFA EGFL7 SDHC RB1 ROCK1 PRDM2 PRKDC EGFR NOTCH1 FSCN1 MIR196A1 MSH2
PDGFRA STAT1 ROCK2 BASP1 USP7 PTEN KRAS SOD2 NTRK2 CXCL12 NRAS TERT JAG1 FN1 NFKBIA COMT SDHB TRIM28 NOTCH2 MIR449A MKI67 SMARCB1 APOE MYC FOXM1
H3-3A ESM1 MIB1 IL1B SOX9 MIR197 HIF1A TNFRSF11B MLH1 ADIPOQ TOP2A BRAF GAB2 SSTR2 MTOR MIR140 POU1F1 APC PGR CREB1 NTN1 DRD2 MGMT AQP4 MTDH
AKT1 MIR215 ERBB2 NTRK3 MAPT DNMT1 PROM1 MIR181B1 ESR1 SDHA RAC1 CPEB4 MIF BAALC PAK4 GSK3B MIR21 MIR205 APP SLIT2 MIR101-1 PTCH1 ATRX PTPN11 MMP2
TLR9 CD274 PTGS2 TGFB1 FZD7 EIF4E MET XRCC5 BDNF AHR SNAP25 MMP14 ERG CDKN2A BIRC5
